# arterial calcification

Organism: Homo sapiens
Source: Harmonizome dataset GWASdb SNP-Phenotype Associations
Set type: phenotype
Association: gene-phenotype associations by manual GWAS curation
Measurement: genetic association by data aggregation from genome-wide association and other genetic association studies

Pathological deposition of calcium salts in one or more arteries. (Human Phenotype Ontology, HP_0003207)

Genes (57):
- CDKN2B-AS1 (CDKN2B and CDKN2A antisense cis and trans regulatory RNA 1)
- PLPP3 (phospholipid phosphatase 3)
- ZC3HC1 (zinc finger C3HC-type containing 1)
- TCF21 (transcription factor 21)
- ADAMTS7 (ADAM metallopeptidase with thrombospondin type 1 motif 7)
- LPA (lipoprotein(a))
- HHIPL1 (HHIP like 1)
- SMARCA4 (SWI/SNF related BAF chromatin remodeling complex subunit ATPase 4)
- CNNM2 (cyclin and CBS domain divalent metal cation transport mediator 2)
- WDR12 (WD repeat domain 12)
- PHACTR1 (phosphatase and actin regulator 1)
- SMG6 (SMG6 nonsense mediated mRNA decay factor)
- COL4A2 (collagen type IV alpha 2 chain)
- MIA3 (MIA SH3 domain ER export factor 3)
- ANKS1A (ankyrin repeat and sterile alpha motif domain containing 1A)
- UBE2Z (ubiquitin conjugating enzyme E2 Z)
- MRAS (muscle RAS oncogene homolog)
- OPTC (opticin)
- PCSK5 (proprotein convertase subtilisin/kexin type 5)
- POTEA (POTE ankyrin domain family member A (gene/pseudogene))
- SH2B3 (SH2B adaptor protein 3)
- SUFU (SUFU negative regulator of hedgehog signaling)
- SPRR2B (small proline rich protein 2B)
- ACTR1A (actin related protein 1A)
- STYXL2 (serine/threonine/tyrosine interacting like 2)
- GRID2 (glutamate ionotropic receptor delta type subunit 2)
- TRIB2 (tribbles pseudokinase 2)
- SLC68A1 (solute carrier family 68 member 1)
- UNC5B (unc-5 netrin receptor B)
- ANKRD36B (ankyrin repeat domain 36B)
- PDK4 (pyruvate dehydrogenase kinase 4)
- ASIC2 (acid sensing ion channel subunit 2)
- ILDR2 (immunoglobulin like domain containing receptor 2)
- FOXN3 (forkhead box N3)
- SLC2A14 (solute carrier family 2 member 14)
- SPRR2D (small proline rich protein 2D)
- SPRR1B (small proline rich protein 1B)
- HGSNAT (heparan-alpha-glucosaminide N-acetyltransferase)
- CDH13 (cadherin 13)
- CDH6 (cadherin 6)
- HLCS (holocarboxylase synthetase)
- UBE2K (ubiquitin conjugating enzyme E2 K)
- ADGRD1 (adhesion G protein-coupled receptor D1)
- ERBB4 (erb-b2 receptor tyrosine kinase 4)
- MB (myoglobin)
- BMPR1B (bone morphogenetic protein receptor type 1B)
- HOOK3 (hook microtubule tethering protein 3)
- ARHGAP24 (Rho GTPase activating protein 24)
- SLIT1 (slit guidance ligand 1)
- AGXT (alanine--glyoxylate aminotransferase)
- PTPRN2 (protein tyrosine phosphatase receptor type N2)
- SMOC1 (SPARC related modular calcium binding 1)
- E2F1 (E2F transcription factor 1)
- MAB21L4 (mab-21 like 4)
- PPARD (peroxisome proliferator activated receptor delta)
- CBFA2T2 (CBFA2/RUNX1 partner transcriptional co-repressor 2)
- FHIT (fragile histidine triad diadenosine triphosphatase)

Link: http://jjwanglab.org/gwasdb/gwasdb2/gwasdb2/go_trait/HP:0003207
